Pathway: Clemastine H1-Antihistamine Action
Species: Homo sapiens
Database: PathWhiz, Enrichment Map gene sets
Identifier: PW059823

Genes (8):
GNAQ, GNB1, GNG2, HRH1, ITPR1, NFKB1, PLCB1, PRKCB
